Organism: Rattus norvegicus
Source: Rat Genome Database disease ontology annotations
Further genes annotated only to more specific terms: 1049
Evidence codes: IDA direct assay; IEP expression pattern; IMP mutant phenotype; ISO sequence orthology

Genes annotated directly (64):
- Abcd4 (ATP binding cassette subfamily D member 4): ISO from ClinVar PMID:28492532
- Adcy5 (adenylate cyclase 5): ISO from ClinVar PMID:11310626
- Afg2a (AAA ATPase AFG2A): ISO from ClinVar PMID:25741868
- Aldh5a1 (aldehyde dehydrogenase 5 family, member A1): ISO from ClinVar PMID:17576681
- Ano3 (anoctamin 3): ISO from ClinVar PMID:25741868
- Atp1a3 (ATPase Na+/K+ transporting subunit alpha 3): ISO from ClinVar PMID:18675996
- Braf (B-Raf proto-oncogene, serine/threonine kinase): ISO from ClinVar PMID:17551924
- Cacna1a (calcium voltage-gated channel subunit alpha1 A): ISO from ClinVar PMID:18940563
- Cdk13 (cyclin-dependent kinase 13): ISO from ClinVar PMID:25741868
- Cftr (CF transmembrane conductance regulator): ISO from ClinVar PMID:11280952
- Chd3 (chromodomain helicase DNA binding protein 3): ISO from ClinVar PMID:22495309
- Clpb (ClpB family mitochondrial disaggregase): ISO from ClinVar PMID:16199547
- Cltc (clathrin heavy chain): ISO from ClinVar PMID:25741868
- Cp (ceruloplasmin): ISO from CTD PMID:12572680
- Ctnnb1 (catenin beta 1): ISO from ClinVar PMID:25741868
- Cyp27b1 (cytochrome P450, family 27, subfamily b, polypeptide 1): ISO from ClinVar PMID:22588163
- Dhdds (dehydrodolichyl diphosphate synthase subunit): ISO from ClinVar PMID:25741868
- Drd2 (dopamine receptor D2): ISO from CTD PMID:16435402
- Ezh1 (enhancer of zeste 1 polycomb repressive complex 2 subunit): ISO from ClinVar PMID:25741868
- Fosb (FosB proto-oncogene, AP-1 transcription factor subunit): ISO PMID:17055656
- Frrs1l (ferric-chelate reductase 1-like): ISO from ClinVar PMID:23056405
- Gfer (growth factor, augmenter of liver regeneration): ISO from ClinVar PMID:25741868
- Gnao1 (G protein subunit alpha o1): ISO from ClinVar PMID:16199547
- Hgsnat (heparan-alpha-glucosaminide N-acetyltransferase): ISO from ClinVar PMID:25741868
- Htr1b (5-hydroxytryptamine receptor 1B): IDA PMID:17452372
- Htr2a (5-hydroxytryptamine receptor 2A): ISO from CTD PMID:11526996
- Iqsec2 (IQ motif and Sec7 domain ArfGEF 2): ISO from ClinVar PMID:25741868
- Jund (JunD proto-oncogene, AP-1 transcription factor subunit): IEP PMID:17055656
- Kif1a (kinesin family member 1A): ISO from ClinVar PMID:25741868
- Kmt2a (lysine methyltransferase 2A): ISO from ClinVar PMID:25741868
- Lama5 (laminin subunit alpha 5): ISO from ClinVar PMID:25741868
- Lig3 (DNA ligase 3): ISO from ClinVar PMID:25741868
- Lrrc7 (leucine rich repeat containing 7): ISO from ClinVar PMID:25741868
- Mecp2 (methyl CpG binding protein 2): ISO from ClinVar PMID:10577905
- Mthfr (methylenetetrahydrofolate reductase): ISO from ClinVar PMID:28492532
- Nr4a1 (nuclear receptor subfamily 4, group A, member 1): treatment, IMP PMID:29530712
- Nr4a1m1Mcwi: treatment, IMP PMID:29530712
- Oca2 (OCA2 melanosomal transmembrane protein): ISO from ClinVar PMID:23010199
- Oprm1 (opioid receptor, mu 1): ISO from CTD PMID:16435402
- Pdyn (prodynorphin): ISO from CTD PMID:21984936
- Pgap2 (post-GPI attachment to proteins 2): ISO from ClinVar PMID:25741868
- Pign (phosphatidylinositol glycan anchor biosynthesis, class N): ISO from ClinVar PMID:16199547
- Pigq (phosphatidylinositol glycan anchor biosynthesis, class Q): ISO from ClinVar PMID:16199547
- Pmpca (peptidase, mitochondrial processing subunit alpha): ISO from ClinVar PMID:26657514
- Ppm1d (protein phosphatase, Mg2+/Mn2+ dependent, 1D): ISO from ClinVar PMID:25741868
- Ppp1r1b (protein phosphatase 1, regulatory (inhibitor) subunit 1B): ISO from CTD PMID:20682746
- Rasgrf1 (RAS protein-specific guanine nucleotide-releasing factor 1): susceptibility, ISO PMID:21115823
- Rp1 (RP1, axonemal microtubule associated): ISO from ClinVar PMID:11527933
- Sbds (Sbds, ribosome maturation factor): ISO from ClinVar PMID:12496757
- Scn2a (sodium voltage-gated channel alpha subunit 2): ISO from ClinVar PMID:25741868
- Slc25a10 (solute carrier family 25 member 10): ISO from ClinVar PMID:25741868
- Slc25a46 (solute carrier family 25, member 46): ISO from ClinVar PMID:25741868
- Slc30a9 (solute carrier family 30 member 9): ISO from ClinVar PMID:25741868
- Smpd4 (sphingomyelin phosphodiesterase 4): ISO from ClinVar PMID:25741868
- Spop (speckle type BTB/POZ protein): ISO from ClinVar PMID:25741868
- Stxbp1 (syntaxin binding protein 1): ISO from ClinVar PMID:25741868
- Suclg1 (succinate-CoA ligase GDP/ADP-forming subunit alpha): ISO from ClinVar PMID:20197121
- Syne1 (spectrin repeat containing nuclear envelope protein 1): ISO from ClinVar PMID:26467025
- Tbc1d24 (TBC1 domain family, member 24): ISO from ClinVar PMID:16855591
- Tbl1xr1 (TBL1X/Y related 1): ISO from ClinVar PMID:33527360
- Trpm4 (transient receptor potential cation channel, subfamily M, member 4): ISO from ClinVar PMID:21887725
- Tsfm (Ts translation elongation factor, mitochondrial): ISO from CTD PMID:30297209
- Tspear (thrombospondin-type laminin G domain and EAR repeats): ISO from ClinVar PMID:24033266
- Wdr73 (WD repeat domain 73): ISO from ClinVar PMID:32581362

Genes annotated directly: ISO from ClinVar (7):
- Gria3 (glutamate ionotropic receptor AMPA type subunit 3)
- Tcf4 (transcription factor 4)
- Lztr1 (leucine zipper like post translational regulator 1)
- Intu (inturned planar cell polarity protein)
- Sox6 (SRY-box transcription factor 6)
- Gfap (glial fibrillary acidic protein)
- Cep63 (centrosomal protein 63)

Disease: Dyskinesias
Abnormal involuntary movements which primarily affect the extremities, trunk, or jaw that occur as a manifestation of an underlying disease process. Conditions which feature recurrent or persistent episodes of dyskinesia as a primary manifestation of disease may be referred to as dyskinesia syndromes (see MOVEMENT DISORDERS). Dyskinesias are also a relatively common manifestation of BASAL GANGLIA DISEASES.
Identifier: DOID:9008675
Synonyms: Abnormal Movement; abnormal movements; Asterixis; Ballismus; Dyskinesia; Hemiballism
Parent terms: is a movement disease; is a Neurologic Manifestations
Child terms with annotated genes: cold-induced sweating syndrome (4); syndromic X-linked intellectual disability type 10 (1); mirror movements 1 (2); mirror movements 2 (1); mirror movements 4 (1); mirror movements 3 (1); choreatic disease (205); dystonia (277); Tremor (197); Hypokinesia (28); Psychomotor Agitation (14); Hyperkinesis (58); Catalepsy (19); Ataxia (546); Infantile-Onset Limb and Orofacial Dyskinesia (1); Familial Infantile Convulsions and Paroxysmal Choreoathetosis (1); Dyskinesias, Seizures, and Intellectual Developmental Disorder (1); Myoclonus (167); Tics (27); Dyskinesia with Orofacial Involvement (1); Drug-Induced Dyskinesia (33); Athetosis (12)
